Organism: Gallus gallus
Source: Gene Ontology annotations
Aspect: cellular component
Evidence codes: IBA biological aspect of ancestor; IEA electronic annotation

Genes annotated directly (2):
- ITGB1: part of, IEA
- ITGAV: part of, IBA; IEA

GO term: integrin alphav-beta1 complex
An integrin complex that comprises one alphav subunit and one beta1 subunit.
Identifier: GO:0034682
Synonyms: alphav-beta1 integrin complex
Parent terms: is a integrin complex
